GO Biological Process Annotations 2015
Organism: Homo sapiens
Source: Harmonizome

## modulation by virus of host autophagy
Any process in which a virus effect a change in the frequency, rate or extent of autophagy in the host. (Gene Ontology, GO_0039519)
Genes: ATG7

## phenylalanyl-trna aminoacylation
The process of coupling phenylalanine to phenylalanyl-tRNA, catalyzed by phenylalanyl-tRNA synthetase. In tRNA aminoacylation, the amino acid is first activated by linkage to AMP and then transferred to either the 2'- or the 3'-hydroxyl group of the 3'-adenosine residue of the tRNA. (Gene Ontology, GO_0006432)
Genes: FARS2, FARSA, FARSB, FDXACB1

## calcitonin catabolic process
The chemical reactions and pathways resulting in the breakdown of the peptide calcitonin. (Gene Ontology, GO_0010816)
Genes: ECE1

## regulation of cyclic nucleotide catabolic process
Any process that modulates the frequency, rate or extent of the chemical reactions and pathways resulting in the breakdown of cyclic nucleotides. (Gene Ontology, GO_0030805)
Genes: EGLN1, RACK1, MAPK7, RAPGEF3

## positive regulation of mast cell proliferation
Any process that activates or increases the rate or extent of mast cell proliferation. (Gene Ontology, GO_0070668)
Genes: IL3, KITLG, LYN, STAT5A

## postsynaptic density assembly
The aggregation, arrangement and bonding together of a set of components to form a postsynaptic density, a region that lies adjacent to the cytoplasmic face of the postsynaptic membrane at excitatory synapse. (Gene Ontology, GO_0097107)
Genes: PTEN, SHANK3

## cellular response to disaccharide stimulus
Any process that results in a change in state or activity of a cell (in terms of movement, secretion, enzyme production, gene expression, etc.) as a result of a disaccharide stimulus. (Gene Ontology, GO_0071324)
Genes: CALCRL

## regulation of peptidyl-serine dephosphorylation
Any process that modulates the frequency, rate or extent of peptidyl-serine dephosphorylation. (Gene Ontology, GO_1902308)
Genes: DUSP26, PPP1R15A, PPP1R16B, YWHAE

## succinate transport
The directed movement of succinate, the dianion of ethane dicarboxylic acid, into, out of or within a cell, or between cells, by means of some agent such as a transporter or pore. (Gene Ontology, GO_0015744)
Genes: SLC13A5

## n-acetylglucosamine biosynthetic process
The chemical reactions and pathways resulting in the formation of N-acetylglucosamine. The D isomer is a common structural unit of glycoproteins in plants, bacteria and animals; it is often the terminal sugar of an oligosaccharide group of a glycoprotein. (Gene Ontology, GO_0006045)
Genes: GNE, NANP

## endocardial cell differentiation
The process in which a relatively unspecialized cell acquires the specialized structural and/or functional features of an endocardial cell. An endocardial cell is a specialized endothelial cell that makes up the endocardium portion of the heart. The endocardium is the innermost layer of tissue of the heart, and lines the heart chambers. (Gene Ontology, GO_0060956)
Genes: NOTCH1, NRG1, SMAD4, SOX17, SOX18

## neutrophil mediated killing of bacterium
The directed killing of a bacterium by a neutrophil. (Gene Ontology, GO_0070944)
Genes: CTSG, NCF1, TREM1, TUSC2

## positive regulation of cardiac muscle contraction
Any process that increases the frequency, rate or extent of cardiac muscle contraction. (Gene Ontology, GO_0060452)
Genes: ADRA1A, CCN2, KCNQ1, NPPA, RGS2, UCN

## mononuclear cell migration
The movement of a mononuclear cell within or between different tissues and organs of the body. (Gene Ontology, GO_0071674)
Genes: H2BC1, LGALS3, PLG

## endodermal cell fate determination
The cell fate determination process in which a cell becomes capable of differentiating autonomously into an endoderm cell regardless of its environment; upon determination, the cell fate cannot be reversed. (Gene Ontology, GO_0007493)
Genes: GATA6, SOX17

## pigment granule maturation
Steps required to form a membrane-bounded organelle into a pigment granule containing pigment. Maturation is a developmental process, independent of morphogenetic (shape) change, that is required for a cell or structure to attain its fully functional state. (Gene Ontology, GO_0048757)
Genes: CD63

## regulation of vesicle size
Any process that modulates the size of a vesicle. (Gene Ontology, GO_0097494)
Genes: RAB22A, RAB3B

## ventricular cardiac myofibril assembly
The process whose specific outcome is the progression of the ventricular cardiac myofibril over time, from its formation to the mature structure. A cardiac myofibril is a myofibril specific to cardiac muscle cells. (Gene Ontology, GO_0055005)
Genes: MEF2A, NKX2-5, PROX1

## response to staurosporine
Any process that results in a change in state or activity of a cell or an organism (in terms of movement, secretion, enzyme production, gene expression, etc.) as a result of a staurosporine stimulus. (Gene Ontology, GO_0072733)
Genes: SLC34A1

## determination of intestine left/right asymmetry
Determination of the asymmetric location of the intestine loops with respect to the left and right halves of the organism. (Gene Ontology, GO_0071908)
Genes: NPHP3

## regulation of replicative cell aging
Any process that modulates the frequency, rate or extent of replicative cell aging. (Gene Ontology, GO_1900062)
Genes: NEK4

## regulation of schwann cell proliferation
Any process that modulates the frequency or rate of multiplication or reproduction of Schwann cells, resulting in the expansion of their population. Schwann cells are a type of glial cell in the peripheral nervous system. (Gene Ontology, GO_0010624)
Genes: ASCL2, DICER1, GFAP, RNF10, SKI

## dolichyl diphosphate biosynthetic process
The chemical reactions and pathways resulting in the formation of dolichyl diphosphate, a diphosphorylated dolichol derivative. (Gene Ontology, GO_0006489)
Genes: DHDDS, DOLK, DOLPP1, MVD, SRD5A3

## thyroid hormone mediated signaling pathway
A series of molecular signals mediated by the detection of a thyroid hormone. (Gene Ontology, GO_0002154)
Genes: MED1

## circadian sleep/wake cycle, rem sleep
A stage in the circadian sleep cycle during which dreams occur and the body undergoes marked changes including rapid eye movement, loss of reflexes, and increased pulse rate and brain activity. (Gene Ontology, GO_0042747)
Genes: STAR

## trna export from nucleus
The directed movement of tRNA from the nucleus to the cytoplasm. (Gene Ontology, GO_0006409)
Genes: NOL6, XPOT

## cardiac muscle cell apoptotic process
A form of programmed cell death induced by external or internal signals that trigger the activity of proteolytic caspases, whose actions dismantle a cardiac muscle cell and result in its death. Cardiac muscle cells are striated muscle cells that are responsible for heart contraction. (Gene Ontology, GO_0010659)
Genes: GNB1, GNGT1, RPS6KA2

## pyridine nucleoside catabolic process
The chemical reactions and pathways resulting in the breakdown of any pyridine nucleoside, a nucleoside in which a pyridine base covalently bonded to a sugar, usually ribose. (Gene Ontology, GO_0070638)
Genes: MTAP, PNP

## cellular response to chromate
Any process that results in a change in state or activity of a cell (in terms of movement, secretion, enzyme production, gene expression, etc.) as a result of a chromate stimulus. (Gene Ontology, GO_0071247)
Genes: BAD

## regulation of luteinizing hormone secretion
Any process that modulates the frequency, rate or extent of the regulated release of luteinizing hormone. (Gene Ontology, GO_0033684)
Genes: CRH, LEP, TACR2, UCN2

